Set: TG(18:2(9Z,12Z)/14:0/20:4(8Z,11Z,14Z,17Z))
Species: Homo sapiens
Database: Harmonizome dataset HMDB Metabolites of Enzymes
Link: http://www.hmdb.ca/metabolites/HMDB52406
Set type: metabolite
Association: protein-metabolite associations by manual literature curation
Measurement: association by literature curation

Genes (34):
APOA1, APOA4, APOA5, APOB, APOC3, APOE, CD36, CEL, CES1, CETP, CPT1A, CPT1B, CPT2, DGAT1, DGAT2, LIPA, LIPC, LIPE, LIPF, LIPG, LPL, MGLL, MOGAT1, MOGAT2, MOGAT3,
MTTP, P4HB, PLB1, PNLIP, PNLIPRP1, PNLIPRP2, PNPLA3, PNPLA4, SLC27A1
